Organism: Homo sapiens
Source: miEAA, miRPathDB GO Biological process mature

microRNAs (3):
hsa-miR-193b-3p, hsa-miR-34a-5p, hsa-miR-582-5p

microRNA set: deoxyribonucleotide biosynthetic process
